Organism: Homo sapiens
Source: MSigDB 2026.2.Hs, GO biological process

Members (104):
- AATF (apoptosis antagonizing transcription factor)
- ABCA7 (ATP binding cassette subfamily A member 7)
- ABCB10 (ATP binding cassette subfamily B member 10)
- AGR2 (anterior gradient 2, protein disulphide isomerase family member)
- AKT1 (AKT serine/threonine kinase 1)
- AKT2 (AKT serine/threonine kinase 2)
- AKT3 (AKT serine/threonine kinase 3)
- AMFR (autocrine motility factor receptor)
- ASB11 (ankyrin repeat and SOCS box containing 11)
- ATAD3A (ATPase family AAA domain containing 3A)
- ATF3 (activating transcription factor 3)
- ATF4 (activating transcription factor 4)
- ATF6 (activating transcription factor 6)
- ATF6B (activating transcription factor 6 beta)
- BAG3 (BAG cochaperone 3)
- BAK1 (BCL2 antagonist/killer 1)
- BAX (BCL2 associated X, apoptosis regulator)
- BBC3 (BCL2 binding component 3)
- BCL2L11 (BCL2 like 11)
- BFAR (bifunctional apoptosis regulator)
- BHLHA15 (basic helix-loop-helix family member a15)
- BOK (BCL2 family apoptosis regulator BOK)
- CDK5RAP3 (CDK5 regulatory subunit associated protein 3)
- COPS5 (COP9 signalosome subunit 5)
- CREB3 (cAMP responsive element binding protein 3)
- CREB3L1 (cAMP responsive element binding protein 3 like 1)
- CREBRF (CREB3 regulatory factor)
- CREBZF (CREB/ATF bZIP transcription factor)
- CTH (cystathionine gamma-lyase)
- DAB2IP (DAB2 interacting protein)
- DAXX (death domain associated protein)
- DDIT3 (DNA damage inducible transcript 3)
- DDRGK1 (DDRGK domain containing 1)
- DERL1 (derlin 1)
- DERL2 (derlin 2)
- DERL3 (derlin 3)
- DNAJB9 (DnaJ heat shock protein family (Hsp40) member B9)
- DNAJC10 (DnaJ heat shock protein family (Hsp40) member C10)
- DNAJC3 (DnaJ heat shock protein family (Hsp40) member C3)
- EDEM2 (ER degradation enhancing alpha-mannosidase like protein 2)
- EDEM3 (ER degradation enhancing alpha-mannosidase like protein 3)
- EIF2AK3 (eukaryotic translation initiation factor 2 alpha kinase 3)
- EIF2S1 (eukaryotic translation initiation factor 2 subunit alpha)
- ERLEC1 (endoplasmic reticulum lectin 1)
- ERMP1 (endoplasmic reticulum metallopeptidase 1)
- ERN1 (endoplasmic reticulum to nucleus signaling 1)
- ERN2 (endoplasmic reticulum to nucleus signaling 2)
- ERO1A (endoplasmic reticulum oxidoreductase 1 alpha)
- ERO1B (endoplasmic reticulum oxidoreductase 1 beta)
- FICD (FIC domain protein adenylyltransferase)
- HERPUD1 (homocysteine inducible ER protein with ubiquitin like domain 1)
- HERPUD2 (HERPUD family member 2)
- HSF1 (heat shock transcription factor 1)
- HSPA1A (heat shock protein family A (Hsp70) member 1A)
- HSPA5 (heat shock protein family A (Hsp70) member 5)
- HSPB8 (heat shock protein family B (small) member 8)
- HSPD1 (heat shock protein family D (Hsp60) member 1)
- MANF (mesencephalic astrocyte derived neurotrophic factor)
- MBTPS1 (membrane bound transcription factor peptidase, site 1)
- MBTPS2 (membrane bound transcription factor peptidase, site 2)
- MIR199A1 (microRNA 199a-1)
- NCK1 (NCK adaptor protein 1)
- NCK2 (NCK adaptor protein 2)
- NFE2L2 (NFE2 like bZIP transcription factor 2)
- OPTN (optineurin)
- OS9 (OS9 endoplasmic reticulum lectin)
- PACRG (parkin coregulated)
- PARP16 (poly(ADP-ribose) polymerase family member 16)
- PARP6 (poly(ADP-ribose) polymerase family member 6)
- PARP8 (poly(ADP-ribose) polymerase family member 8)
- PIAS2 (protein inhibitor of activated STAT 2)
- PIGBOS1 (PIGB opposite strand 1)
- PIK3R1 (phosphoinositide-3-kinase regulatory subunit 1)
- PPP1R15A (protein phosphatase 1 regulatory subunit 15A)
- PPP1R15B (protein phosphatase 1 regulatory subunit 15B)
- PRKN (parkin RBR E3 ubiquitin protein ligase)
- PRNP (prion protein (Kanno blood group))
- PTPN1 (protein tyrosine phosphatase non-receptor type 1)
- QRICH1 (glutamine rich 1)
- RACK1 (receptor for activated C kinase 1)
- RHBDD1 (rhomboid domain containing 1)
- RHBDD2 (rhomboid domain containing 2)
- RNF7 (ring finger protein 7)
- RPAP2 (RNA polymerase II associated protein 2)
- RTCB (RNA 2',3'-cyclic phosphate and 5'-OH ligase)
- SELENOS (selenoprotein S)
- SERP1 (stress associated endoplasmic reticulum protein 1)
- SERP2 (stress associated endoplasmic reticulum protein family member 2)
- SHISA5 (shisa family member 5)
- SIRT1 (sirtuin 1)
- STUB1 (STIP1 homology and U-box containing protein 1)
- TBL2 (transducin beta like 2)
- TM7SF3 (transmembrane 7 superfamily member 3)
- TMBIM4 (transmembrane BAX inhibitor motif containing 4)
- TMBIM6 (transmembrane BAX inhibitor motif containing 6)
- TMEM33 (transmembrane protein 33)
- TMTC4 (transmembrane O-mannosyltransferase targeting cadherins 4)
- TSLIG1 (tRNA splicing ligase complex subunit 1)
- UFL1 (UFM1 specific ligase 1)
- VAPB (VAMP associated protein B and C)
- VCP (valosin containing protein)
- WFS1 (wolframin ER transmembrane glycoprotein)
- XBP1 (X-box binding protein 1)
- YOD1 (YOD1 deubiquitinase)

Gene set: GOBP_CELLULAR_RESPONSE_TO_UNFOLDED_PROTEIN
cellular response to unfolded protein
Exact source: GO:0034620
